Disease: mitochondrial complex I deficiency
Species: Mus musculus
Database: Rat Genome Database disease ontology annotations
Description: A mitochondrial metabolism disease characterized by a wide range of manifestations including marked and often fatal lactic acidosis, cardiomyopathy, leukoencephalopathy, pure myopathy and hepatopathy with tubulopathy. Among the numerous clinical phenotypes observed are Leigh syndrome, Leber hereditary optic neuropathy and MELAS syndrome. It can have material basis in mutations in multiple different genes, both nuclear-encoded and mitochondrial-encoded.
Identifier: DOID:0060536
Synonyms: deficiency of mitochondrial NADH dehydrogenase component of complex I; isolated mitochondrial respiratory chain complex I deficiency; isolated NADH-coenzyme Q reductase deficiency; isolated NADH-CoQ reductase deficiency; isolated NADH-ubiquinone reductase deficiency; mitochondrial oxidative phosphorylation disorder
Parent terms: is a mitochondrial metabolism disease
Child terms with annotated genes: nuclear type mitochondrial complex I deficiency (47); mitochondrial type mitochondrial complex I deficiency (1)
Evidence codes: IAGP association of genotype and phenotype; ISO sequence orthology

Genes annotated directly (34):
- Acad9 (acyl-Coenzyme A dehydrogenase family, member 9): ISO from ClinVar PMID:20816094
- Aifm1 (apoptosis-inducing factor, mitochondrion-associated 1): IAGP from MouseDO
- Foxred1 (FAD-dependent oxidoreductase domain containing 1): ISO from ClinVar PMID:22200994
- mt-Nd1 (NADH dehydrogenase 1, mitochondrial): ISO from ClinVar PMID:25741868
- mt-Nd2 (NADH dehydrogenase 2, mitochondrial): ISO from ClinVar PMID:32906214
- mt-Nd3 (NADH dehydrogenase 3, mitochondrial): ISO from ClinVar PMID:11456298
- mt-Nd4 (NADH dehydrogenase 4, mitochondrial): ISO from ClinVar PMID:12707444
- mt-Tl1 (tRNA leucine 1, mitochondrial): ISO from ClinVar PMID:11723298
- Ndufa1 (NADH:ubiquinone oxidoreductase subunit A1): IAGP from MouseDO
- Ndufa10 (NADH:ubiquinone oxidoreductase subunit A10): ISO from ClinVar PMID:25741868
- Ndufa11 (NADH:ubiquinone oxidoreductase subunit A11): ISO from ClinVar PMID:28492532
- Ndufa13 (NADH:ubiquinone oxidoreductase subunit A13): ISO from ClinVar PMID:25741868
- Ndufaf1 (NADH:ubiquinone oxidoreductase complex assembly factor 1): ISO from ClinVar PMID:25741868
- Ndufaf2 (NADH:ubiquinone oxidoreductase complex assembly factor 2): ISO from ClinVar PMID:16200211
- Ndufaf3 (NADH:ubiquinone oxidoreductase complex assembly factor 3): ISO from ClinVar PMID:19463981
- Ndufaf4 (NADH:ubiquinone oxidoreductase complex assembly factor 4): ISO from ClinVar PMID:25741868
- Ndufaf5 (NADH:ubiquinone oxidoreductase complex assembly factor 5): ISO from ClinVar PMID:16199547
- Ndufaf6 (NADH:ubiquinone oxidoreductase complex assembly factor 6): ISO from ClinVar PMID:28492532
- Ndufb10 (NADH:ubiquinone oxidoreductase subunit B10): ISO from ClinVar PMID:25741868
- Ndufb11 (NADH:ubiquinone oxidoreductase subunit B11): ISO from ClinVar PMID:25741868
- Ndufb3 (NADH:ubiquinone oxidoreductase subunit B3): ISO from ClinVar PMID:22277967
- Ndufs1 (NADH:ubiquinone oxidoreductase core subunit S1): ISO PMID:11349233; ISO from ClinVar PMID:25741868
- Ndufs2 (NADH:ubiquinone oxidoreductase core subunit S2): ISO from ClinVar PMID:17576681
- Ndufs3 (NADH:ubiquinone oxidoreductase core subunit S3): ISO from ClinVar PMID:14729820
- Ndufs4 (NADH:ubiquinone oxidoreductase core subunit S4): IAGP from MouseDO; ISO from CTD; ISO from ClinVar PMID:19364667
- Ndufs6 (NADH:ubiquinone oxidoreductase core subunit S6): IAGP from MouseDO; ISO from ClinVar PMID:15372108
- Ndufs7 (NADH:ubiquinone oxidoreductase core subunit S7): ISO from ClinVar
- Ndufs8 (NADH:ubiquinone oxidoreductase core subunit S8): ISO from ClinVar PMID:28492532
- Ndufv1 (NADH:ubiquinone oxidoreductase core subunit V1): ISO from ClinVar PMID:17576681
- Ndufv2 (NADH:ubiquinone oxidoreductase core subunit V2): ISO from ClinVar
- Nubpl (nucleotide binding protein-like): ISO from ClinVar PMID:20818383; ISO from ClinVar PMID:24033266
- Rmnd1 (required for meiotic nuclear division 1 homolog): ISO from ClinVar PMID:24033266
- Serac1 (serine active site containing 1): ISO from ClinVar PMID:24033266
- Tmem126b (transmembrane protein 126B): ISO from ClinVar PMID:25741868

Further genes annotated to more specific terms (21):
Ndufb9, Pex6, Ndufc2, Ndufa9, Cep290, Ikzf5, Ndufb7, Ndufa2, Mtfmt, Tcirg1, Ndufaf8, Cc2d2a, Slc25a10, Ndufb8, Timmdc1, Nrap, Mybpc3, Dnajc30, Ndufa6, Cplane1, Ndufa12
